hsa05330 Allograft rejection
Homo sapiens, miEAA, miRWalk Pathways mature

microRNAs (31):
hsa-let-7e-5p, hsa-miR-106a-5p, hsa-miR-122-5p, hsa-miR-124-3p, hsa-miR-146a-5p, hsa-miR-148a-3p, hsa-miR-148b-3p, hsa-miR-152-3p, hsa-miR-15a-5p, hsa-miR-15b-5p, hsa-miR-16-5p, hsa-miR-181c-5p, hsa-miR-183-5p, hsa-miR-19a-3p, hsa-miR-203a-3p, hsa-miR-21-5p, hsa-miR-224-5p, hsa-miR-26b-5p, hsa-miR-296-3p, hsa-miR-29b-3p, hsa-miR-335-5p, hsa-miR-409-3p, hsa-miR-423-3p, hsa-miR-454-5p, hsa-miR-484,
hsa-miR-486-5p, hsa-miR-504-5p, hsa-miR-615-3p, hsa-miR-9-5p, hsa-miR-92a-3p, hsa-miR-98-5p
